Organism: Mus musculus
Source: miEAA, NPInter mature

microRNAs (10):
mmu-miR-1249-3p, mmu-miR-24-3p, mmu-miR-326-3p, mmu-miR-330-5p, mmu-miR-342-3p, mmu-miR-5124b, mmu-miR-6361, mmu-miR-6369, mmu-miR-6410, mmu-miR-6413

microRNA set: NONMMUG020778
